Organism: Bos taurus
Source: Gene Ontology annotations
Aspect: molecular function
Evidence codes: IBA biological aspect of ancestor; IEA electronic annotation

Genes annotated directly (1):
- NUDT18 (nudix hydrolase 18): enables, IBA; IEA

GO term: 8-oxo-GDP phosphatase activity
Catalysis of the reaction 8-oxo-GDP + H2O = 8-oxo-GMP + phosphate.
Identifier: GO:0044716
Parent terms: is a nucleoside diphosphate phosphatase activity
